# diaphragm contraction

Organism: Homo sapiens
Source: Harmonizome dataset GO Biological Process Annotations 2015
Set type: biological process

A process in which force is generated within involuntary skeletal muscle tissue, resulting in a change in muscle geometry. This process occurs in the diaphragm. Force generation involves a chemo-mechanical energy conversion step that is carried out by the actin/myosin complex activity, which generates force through ATP hydrolysis. The diaphragm is a striated muscle that is necessary for the process of respiratory gaseous exchange. (Gene Ontology, GO_0002086)

Genes (2):
- GAA (alpha glucosidase)
- TNNC1 (troponin C1, slow skeletal and cardiac type)

Link: http://amigo.geneontology.org/amigo/term/GO:0002086
